# protein-phosphatidylethanolamide deconjugating activity

Organism: Gallus gallus
Source: Gene Ontology annotations
Aspect: molecular function
Evidence codes: IBA biological aspect of ancestor; IEA electronic annotation; ISS sequence or structural similarity

Catalysis of the reaction: [protein]-C-terminal L-amino acid-glycyl-phosphatidylethanolamide + H2O = [protein]-C-terminal L-amino acid-glycine + a 1,2-diacyl-sn-glycero-3-phosphoethanolamine. An example of this reaction is the removal of ATG8 from membranes to which it is covalently linked to a phosphatidylethanolamid via its terminal glycine residue.

Genes annotated directly (3):
- ATG4A (autophagy related 4A cysteine peptidase): enables, IEA; IBA; ISS
- ATG4B (autophagy related 4B cysteine peptidase): enables, IEA; IBA
- ATG4C (autophagy related 4C cysteine peptidase): enables, IEA; IBA

Identifier: GO:0019786
Synonyms: Atg8-specific protease activity
Parent terms: is a hydrolase activity; is a catalytic activity, acting on a protein
